Curated Gene Ontology annotations of one organism
Evidence codes: EXP inferred from experiment

exo-alpha-sialidase activity (molecular function, GO:0004308)
- HN (Hemagglutinin-neuraminidase): enables, EXP PMID:39318127

host cell cytoplasm (cellular component, GO:0030430)
- P/V (Non-structural protein V): located in, EXP PMID:30576860; located in, EXP PMID:27512058

host cell nucleus (cellular component, GO:0042025)
- P/V: located in, EXP PMID:30165310; located in, EXP PMID:30576860

Organism: Human orthorubulavirus 2
